Disease: Hypereosinophilic syndrome
Species: Homo sapiens
Database: DisGeNET, all sources
UMLS: C1540912
Class: Disease or Syndrome

Score 0.3 or more (4):
PDGFRA FIP1L1 JAK1 ETNK1

Score below 0.1, mostly text-mined (15):
IL5, CSF2, ETV6, FGFR1, FLT3, IL2, JAK2, NFATC2, PDGFRB, RRBP1, STAT5B, TRBV20OR9-2, TGFA, WT1, RRAGA
